long-chain fatty acid catabolic process
Candida albicans SC5314, Gene Ontology annotations

The chemical reactions and pathways resulting in the breakdown of a long-chain fatty acid. A long-chain fatty acid has an aliphatic tail containing 13 to 22 carbons.

Identifier: GO:0042758
Synonyms: long-chain fatty acid breakdown; long-chain fatty acid catabolism; long-chain fatty acid degradation
Parent terms: is a long-chain fatty acid metabolic process; is a fatty acid catabolic process
Aspect: biological process
Evidence codes: IBA biological aspect of ancestor

Genes annotated directly (2):
- CAALFM_C301940CA (uncharacterized protein): involved in, IBA
- CAALFM_C301950CA (uncharacterized protein): involved in, IBA
